Organism: Homo sapiens
Source: Enrichr library Elsevier Pathway Collection
Set type: genes taking part in a curated pathway
Resource: http://www.transgene.ru/disease-pathways/

Genes (9):
PPP2CB GLB1 SP1 TXNRD1 MDM2 ATM CAV1 TP53 CDKN1A

Gene set: CAV1 Dependent Senescence of Lung Fibroblasts
